Organism: Homo sapiens
Source: miEAA, miRPathDB GO Biological process mature

microRNAs (2):
- hsa-miR-1204
- hsa-miR-9-5p

microRNA set: membrane lipid metabolic process
